Organism: Xenopus laevis
Source: Gene Ontology annotations
Aspect: molecular function
Evidence codes: IDA direct assay

Genes annotated directly (2):
- agtr1.L: enables, IDA PMID:7688227
- agtr1.S: enables, IDA PMID:8355665

Further genes annotated to more specific terms (2):
agtr2.L gper1.S

GO term: angiotensin receptor activity
Combining with angiotensin to initiate a change in cell activity.
Identifier: GO:0001595
Parent terms: is a G protein-coupled peptide receptor activity
Child terms with annotated genes: angiotensin type I receptor activity (2); angiotensin type II receptor activity (4)
